Organism: Homo sapiens
Source: Harmonizome dataset DISEASES Text-mining Gene-Disease Association Evidence Scores
Set type: disease
Association: gene-disease associations from automated text-mining of biomedical literature
Measurement: association by text-mining

Genes (63):
- PDLIM7 (PDZ and LIM domain 7)
- KRT20 (keratin 20)
- PTPRC (protein tyrosine phosphatase receptor type C)
- KRT7 (keratin 7)
- TP53 (tumor protein p53)
- UPK3A (uroplakin 3A)
- TIA1 (TIA1 cytotoxic granule associated RNA binding protein)
- KRT5 (keratin 5)
- SYP (synaptophysin)
- REG4 (regenerating family member 4)
- ENO2 (enolase 2)
- KRT19 (keratin 19)
- TMC1 (transmembrane channel like 1)
- CLEC2A (C-type lectin domain family 2 member A)
- BST1 (bone marrow stromal cell antigen 1)
- CLDN18 (claudin 18)
- KITLG (KIT ligand)
- KRT14 (keratin 14)
- OLFM4 (olfactomedin 4)
- INHBA (inhibin subunit beta A)
- SGTA (small glutamine rich tetratricopeptide repeat co-chaperone alpha)
- BPIFA1 (BPI fold containing family A member 1)
- CDH17 (cadherin 17)
- CD207 (CD207 molecule)
- CDKN2A (cyclin dependent kinase inhibitor 2A)
- IFITM1 (interferon induced transmembrane protein 1)
- SULF1 (sulfatase 1)
- CHGA (chromogranin A)
- FCRL3 (Fc receptor like 3)
- BBC3 (BCL2 binding component 3)
- KRT8 (keratin 8)
- CD5 (CD5 molecule)
- MIB1 (MIB E3 ubiquitin protein ligase 1)
- HTN3 (histatin 3)
- CR2 (complement C3d receptor 2)
- DCLK3 (doublecortin like kinase 3)
- CD68 (CD68 molecule)
- NCAM1 (neural cell adhesion molecule 1)
- NAPSA (napsin A aspartic peptidase)
- SDHA (succinate dehydrogenase complex flavoprotein subunit A)
- TNFSF9 (TNF superfamily member 9)
- NKX2-1 (NK2 homeobox 1)
- ERBB2 (erb-b2 receptor tyrosine kinase 2)
- TRAF1 (TNF receptor associated factor 1)
- SMUG1 (single-strand-selective monofunctional uracil-DNA glycosylase 1)
- S100P (S100 calcium binding protein P)
- REEP5 (receptor accessory protein 5)
- FCER2 (Fc epsilon receptor II)
- FCGR2B (Fc gamma receptor IIb)
- GP6 (glycoprotein VI platelet)
- CXCL11 (C-X-C motif chemokine ligand 11)
- PTEN (phosphatase and tensin homolog)
- SMARCB1 (SWI/SNF related BAF chromatin remodeling complex subunit B1)
- CDH1 (cadherin 1)
- CD79A (CD79a molecule)
- BCL2 (BCL2 apoptosis regulator)
- FSCN1 (fascin actin-bundling protein 1)
- MLH1 (mutL homolog 1)
- SDHB (succinate dehydrogenase complex iron sulfur subunit B)
- CSH1 (chorionic somatomammotropin hormone 1)
- SH2D1A (SH2 domain containing 1A)
- CSH2 (chorionic somatomammotropin hormone 2)
- SDC1 (syndecan 1)

Set: lymphoepithelioma-like carcinoma
A carcinoma that is a malignant epithelial neoplasm densely infiltrated by lymphoid cells. (Human Disease Ontology, DOID_5660)
